Organism: Rattus norvegicus
Source: Rat Genome Database disease ontology annotations
Evidence codes: IMP mutant phenotype; ISO sequence orthology

Genes annotated directly (29):
- Ace (angiotensin I converting enzyme): ISO PMID:19218674
- Ccl5 (C-C motif chemokine ligand 5): ISO PMID:10384061; ISO PMID:16387809
- Ccl7 (C-C motif chemokine ligand 7): ISO PMID:20027288
- Ccr3 (C-C motif chemokine receptor 3): ISO PMID:19842835
- Cd86 (CD86 molecule): ISO PMID:19282343
- Cxcl10 (C-X-C motif chemokine ligand 10): ISO PMID:14991597; ISO PMID:15725351
- Cxcl11 (C-X-C motif chemokine ligand 11): ISO PMID:14991597
- Cxcl9 (C-X-C motif chemokine ligand 9): ISO PMID:14991597; ISO PMID:15725351
- Cxcr3 (C-X-C motif chemokine receptor 3): ISO PMID:14991597; ISO PMID:19842835
- Cyp2e1 (cytochrome P450, family 2, subfamily e, polypeptide 1): ISO PMID:20514434
- Il13 (interleukin 13): IMP PMID:9916735; ISO PMID:20861649
- Il17a (interleukin 17A): ISO PMID:19151189; ISO PMID:20421647
- Il17ra (interleukin 17 receptor A): ISO PMID:19414809
- Il1a (interleukin 1 alpha): ISO PMID:10882225
- Il1b (interleukin 1 beta): IMP PMID:1519663 | disease progression, ISO PMID:19556641
- Il5 (interleukin 5): ISO PMID:19151189
- Nos2 (nitric oxide synthase 2): ISO PMID:11789718
- Sftpa1 (surfactant protein A1): ISO PMID:10543276
- Sod2 (superoxide dismutase 2): ISO from CTD PMID:10673208
- Tap1 (transporter 1, ATP binding cassette subfamily B member): susceptibility, ISO PMID:18342853
- Tlr2 (toll-like receptor 2): ISO PMID:25834936
- Tlr4 (toll-like receptor 4): ISO PMID:25834936
- Tlr6 (toll-like receptor 6): ISO PMID:20070409
- Tlr8 (toll-like receptor 8): ISO PMID:25834936
- Tnc (tenascin C): ISO PMID:9780295
- Tnf (tumor necrosis factor): ISO PMID:10882225; ISO PMID:15653992
- Tnfrsf1a (TNF receptor superfamily member 1A): ISO PMID:15929959
- Tnfrsf1b (TNF receptor superfamily member 1B): ISO PMID:15929959
- Vegfa (vascular endothelial growth factor A): ISO PMID:15764076

Further genes annotated to more specific terms (5):
- Il10 (interleukin 10)
- Il12b (interleukin 12B)
- Il17f (interleukin 17F)
- Muc1 (mucin 1, cell surface associated)
- Pnpla6 (patatin like domain 6, lysophospholipase)

Disease: extrinsic allergic alveolitis
An interstitial lung disease involving inflammation of alveoli and smallest airways (bronchioles) of the lung caused by an allergic reaction to inhaled organic dusts containing microorganisms or proteins, and chemicals. Symptoms include chills, cough, fever, malaise, shortness of breath, loss of appetite and weight loss.
Identifier: DOID:841
Synonyms: extrinsic allergic alveolitides; hypersensitivity pneumonitides; hypersensitivity pneumonitis
Parent terms: is a respiratory allergy; is a interstitial lung disease
Child terms with annotated genes: bird fancier's lung (5); farmer's lung (2); sick building syndrome (1)
